NFIA human tf ARCHS4 coexpression
Homo sapiens, Enrichr library ARCHS4 TFs Coexp

Set type: genes whose expression correlates most with the named gene across public RNA-seq samples
Resource: http://amp.pharm.mssm.edu/archs4

Genes (299):
AC000041.10 ACTG1P22 ACVR2A ADAMTS3 ADD2 ADGRB3 ADNP AEBP2 AGO1 AKAP9 AKT3 AL365202.1 AMD1P3 AMER2 ANK2 ANKRD10 ANKRD36 AP002962.1 APC ARB2A ARID2 ARL17B ARRDC3 ASB4 ATRX
BAZ2B BCL11A BCL11B BICD1 BTF3L4 C3orf70 CAMKV CBX5 CCDC144A CCDC88A CCND2 CCSAP CDH7 CDKAL1 CDON CEP15 CEP97 CFAP299 CFAP69 CHD7 CLCN3P1 CNTN3 CNTNAP2 CORO2B CRB1
CSRP2 CSTPP1 CTD-2554C21.2 CTTNBP2 CXADR DAAM1 DAB1 DCHS2 DCLRE1C DCX DELEC1 DNA2 DPYSL2 DYNAP EFCAB6 EFR3B EIF4EP1 ELAVL4 ELOVL6 EMX1 ENAH EPHA5 EPHA7 ERV3-1 ETNK1
FAHD2P1 FAM110B FAM13C FAM171B FAM197Y9 FAT3 FAT4 FAXC FGF12 FOXG1 FOXN2 FRMD4B FXYD6 GARNL3 GDAP1 GLCCI1 GLCE GPR12 GPR137C GPR21 GPR22 GPR63 GRIA1 GRIA2 GRIK2
GRIK3 GTF2IP9 GUCY1A2 HCN1 HCRTR2 HDX HECW1 HMGB1P41 HNRNPH1 HTRA4 IFT88 INO80D INSR INTU IQCF3 ITGB8 JAKMIP2 JAM2 KAT6B KAZN KCNQ3 KIAA0232 KIDINS220 KIF21A L2HGDH
LDHAL6CP LECT2 LIX1 LLNLF-187D8.1 LMO3 LRP12 LRP2BP LRRC3B LRRC49 LRRC7 LRRTM4 LYSMD1 MAGI2 MAP1B MAP2 MAP3K13 MAPK1IP1L MARCHF6 MARCKS MID1 MIR1915HG MMS22L MPPED2 MYEF2 MYT1L
NBEA NBEAP1 NCKAP5 NDST3 NDST4 NEDD4L NEUROD6 NHSL1 NOL4 NOL4L NOP56P2 NPAS3 NTRK3 NUDT3 NYAP2 OPCML OPHN1 OR7A19P PABPC1P11 PAK5 PDCL3P5 PDS5B PGAP1 PHACTR3 PHIP
PLEKHA5 PLXNA2 POGZ POU5F2 PPFIA2 PPP2R2B PPP2R3A PRORY PTBP2 PTPRD PTPRG PTPRO PTPRZ1 RAPGEF2 RASGEF1B RB1CC1 REV3L RFTN2 RFX3 RFX4 RGS7 RIMKLB RO60 ROBO2 RP11-1017G21.3
RP11-113D6.10 RP11-153M7.3 RP11-160A9.3 RP11-203I2.2 RP11-212F11.1 RP11-386I23.1 RP11-390M11.1 RP11-453E17.4 RP11-460G11.2 RP11-579O24.1 RP11-749H20.3 RP11-819M15.1 RP11-864J10.2 RP4-791K14.2 RPL17P40 RPL18P10 RUNX1T1 SAMD8 SBNO1 SETBP1 SEZ6 SHANK2 SHISA2 SKA2 SLC22A25
SLC24A2 SLC25A12 SLC35F1 SLC6A15 SLCO5A1 SLIRP-OT1 SNCAIP SNRPGP10 SNTG1 SNX27 SORBS2 SOX11 SOX4 SOX5 SRGAP1 SRGAP2B SRGAP2C SRGAP3 SRSF6 SSTR2 ST18 ST8SIA1 STMN1 SUGT1 SUZ12P1
SYNE2 SYT16 SYT6 TAF1B TAS2R12P TBC1D24 TBL1XR1 TCF4 TENM4 TEX35 TIGD1 TM2D3 TMC2 TMEM108 TMEM270 TMEM33 TOX3 TP53BP1 TTC3 TUB TUBA1A TULP4 UBA6 UBE2Q2P2 UBXN2B
USP3 VIRMA VN1R76P WNK3 XPR1 ZBTB18 ZFP1 ZFPM2 ZNF160 ZNF234 ZNF286A ZNF286B ZNF345 ZNF37BP ZNF433 ZNF462 ZNF471 ZNF518B ZNF532 ZNF70 ZNF737 ZNF883 ZPBP2 ZSCAN31
